Organism: Schizosaccharomyces pombe
Source: PomBase single-locus phenotype annotations (part 3 of 3)

Genes whose perturbation gives this phenotype, continued:
- yea4: yea4delta (deletion, cell growth assay) PMID:37787768
- tfs1: tfs1delta (deletion, cell growth assay) PMID:37787768
- SPOM_SPCC13B11.02C: SPCC13B11.02cdelta (deletion, cell growth assay) PMID:37787768
- trm2: trm2delta (deletion, cell growth assay) PMID:37787768
- SPOM_SPBC16H5.12C: SPBC16H5.12cdelta (deletion, cell growth assay) PMID:37787768
- tht2 (karyogamy protein Tht2): tht2delta (deletion, cell growth assay) PMID:37787768
- dus3: dus3delta (deletion, cell growth assay) PMID:37787768
- dph1: dph1delta (deletion, cell growth assay) PMID:37787768
- sey1: sey1delta (deletion, cell growth assay) PMID:37787768
- pil2: pil2delta (deletion, cell growth assay) PMID:37787768
- mug45: mug45delta (deletion, cell growth assay) PMID:37787768
- jmj4: jmj4delta (deletion, cell growth assay) PMID:37787768
- SPOM_SPAC4A8.06C: SPAC4A8.06cdelta (deletion, cell growth assay) PMID:37787768
- atp3: atp3delta (deletion, cell growth assay) PMID:37787768
- pcl1 (Fe(2+) transporter Pcl1): pcl1delta (deletion, cell growth assay) PMID:37787768
- SPOM_SPAC343.21: SPAC343.21delta (deletion, cell growth assay) PMID:37787768
- ace2: ace2delta (deletion, cell growth assay) PMID:37787768
- mfm2: mfm2delta (deletion, cell growth assay) PMID:37787768
- vps28 (ESCRT-I subunit protein VPS28): vps28delta (deletion, cell growth assay) PMID:37787768
- fmd1: fmd1delta (deletion, cell growth assay) PMID:37787768
- fma1: fma1delta (deletion, cell growth assay) PMID:37787768
- amk2: amk2delta (deletion, cell growth assay) PMID:37787768
- ppk22: ppk22delta (deletion, cell growth assay) PMID:37787768
- SPOM_SPBC8D2.18C (adenosylhomocysteinase): sah1delta (deletion, cell growth assay) PMID:37787768
- gga21: gga21delta (deletion, cell growth assay) PMID:37787768
- ctf1: ctf1delta (deletion, cell growth assay) PMID:37787768
- SPOM_SPAC16E8.17C: sca1delta (deletion, cell growth assay) PMID:37787768
- SPOM_SPAC7D4.13C: SPAC7D4.13cdelta (deletion, cell growth assay) PMID:37787768
- pho84: pho84delta (deletion, cell growth assay) PMID:37787768
- fsc1: fsc1delta (deletion, cell growth assay) PMID:37787768
- SPOM_SPAC1F5.03C: SPAC1F5.03cdelta (deletion, cell growth assay) PMID:37787768
- SPOM_SPBPB10D8.02C (arylsulfatase): SPBPB10D8.02cdelta (deletion, cell growth assay) PMID:37787768
- cmt1: cmt1delta (deletion, cell growth assay) PMID:37787768
- mba1: mba1delta (deletion, cell growth assay) PMID:37787768
- rtt109 (histone lysine acetyltransferase Rtt109): rtt109delta (deletion, cell growth assay) PMID:37787768
- ppa1: ppa1delta (deletion, cell growth assay) PMID:37787768
- gmf1: gmf1delta (deletion, cell growth assay) PMID:37787768
- spc2: spc2delta (deletion, cell growth assay) PMID:37787768
- snt2: snt2delta (deletion, cell growth assay) PMID:37787768
- ctu1 (cytosolic thiouridylase subunit Ctu1): ctu1delta (deletion, cell growth assay) PMID:37787768
- fra1: fra1delta (deletion, cell growth assay) PMID:37787768
- sft1: sft1delta (deletion, cell growth assay) PMID:37787768
- hsp3104: hsp3104delta (deletion, cell growth assay) PMID:37787768
- SPOM_SPCC1450.12: SPCC1450.12delta (deletion, cell growth assay) PMID:37787768
- phx1: phx1delta (deletion, cell growth assay) PMID:37787768
- pac4: pac4delta (deletion, cell growth assay) PMID:37787768
- wsc1 (transmembrane receptor Wsc1): wsc1delta (deletion, cell growth assay) PMID:37787768
- fmt1: fmt1delta (deletion, cell growth assay) PMID:37787768
- nce101: nce101delta (deletion, cell growth assay) PMID:37787768
- rnh203: rnh203delta (deletion, cell growth assay) PMID:37787768
- spo2: spo2delta (deletion, cell growth assay) PMID:37787768
- ipk1 (inositol 1,3,4,5,6-pentakisphosphate (IP5) kinase): ipk1delta (deletion, cell growth assay) PMID:37787768
- atg1802 (phosphatidylinositol-3,5-bisphosphate binding protein Atg1802): atg1802delta (deletion, cell growth assay) PMID:37787768
- tcd1: tcd1delta (deletion, cell growth assay) PMID:37787768
- pet1: pet1delta (deletion, cell growth assay) PMID:37787768
- tif452: tif452delta (deletion, cell growth assay) PMID:37787768
- atg17: atg17delta (deletion, cell growth assay) PMID:37787768
- png3: png3delta (deletion, cell growth assay) PMID:37787768
- set3: set3delta (deletion, cell growth assay) PMID:37787768
- sgf73: sgf73delta (deletion, cell growth assay) PMID:37787768
- yta12: yta12delta (deletion, cell growth assay) PMID:37787768
- hal4: hal4delta (deletion, cell growth assay) PMID:37787768
- myo52: myo52delta (deletion, cell growth assay) PMID:37787768
- pdc1: pdc1delta (deletion, cell growth assay) PMID:37787768
- vac14: vac14delta (deletion, cell growth assay) PMID:37787768
- ssp2: ssp2delta (deletion, cell growth assay) PMID:37787768
- dpb4: dpb4delta (deletion, cell growth assay) PMID:37787768
- lam2: lam2delta (deletion, cell growth assay) PMID:37787768
- rlp1: rlp1delta (deletion, cell growth assay) PMID:37787768
- sds23: sds23delta (deletion, cell growth assay) PMID:37787768
- kap114: kap114delta (deletion, cell growth assay) PMID:37787768
- trm141 (actin binding methyltransferase): trm141delta (deletion, cell growth assay) PMID:37787768
- qcr2: qcr2delta (deletion, cell growth assay) PMID:37787768
- cmb1: cmb1delta (deletion, cell growth assay) PMID:37787768
- duf8901: duf8901delta (deletion, cell growth assay) PMID:37787768
- rpl4102: rpl4102delta (deletion, cell growth assay) PMID:37787768
- SPOM_SPAC1B3.08: SPAC1B3.08delta (deletion, cell growth assay) PMID:37787768
- bem46: bem46delta (deletion, cell viability assay) PMID:34984977
- SPOM_SPAC6G9.01C: SPAC6G9.01cdelta (deletion, cell growth assay) PMID:37787768
- SPOM_SPAC23G3.05C: rax1delta (deletion, cell growth assay) PMID:34984977; rax1delta (deletion, cell growth assay) PMID:37787768
- SPOM_SPAC16E8.13: SPAC16E8.13delta (deletion, cell growth assay) PMID:37787768
- cbm1: cbm1delta (deletion, cell growth assay) PMID:37787768
- uch2: uch2delta (deletion, cell growth assay) PMID:37787768
- rec24: rec24delta (deletion, cell growth assay) PMID:37787768
- cap1: cap1delta (deletion, cell growth assay) PMID:37787768
- dbr1: dbr1delta (deletion, cell growth assay) PMID:37787768
- spn2: spn2delta (deletion, cell growth assay) PMID:37787768
- klp3: klp3delta (deletion, cell growth assay) PMID:37787768
- rpl3601 (60S ribosomal protein L36): rpl3601delta (deletion, cell growth assay) PMID:37787768
- pnk1: pnk1delta (deletion, cell growth assay) PMID:37787768
- tif512: tif512delta (deletion, cell growth assay) PMID:37787768
- clr1: clr1delta (deletion, cell growth assay) PMID:37787768
- hht2: hht2delta (deletion, cell growth assay) PMID:37787768
- elp6: elp6delta (deletion, cell viability assay) PMID:34984977
- ilv6: ilv6delta (deletion, cell growth assay) PMID:37787768
- tra1: tra1delta (deletion, cell growth assay) PMID:37787768
- plb2: plb2delta (deletion, cell growth assay) PMID:37787768
- mlo2 (ubiquitin protein ligase E3 component mlo2): mlo2delta (deletion, cell growth assay) PMID:37787768
- ucp6: ucp6delta (deletion, cell growth assay) PMID:37787768
- byr3: byr3delta (deletion, cell growth assay) PMID:37787768
- bdc1 (bromodomain-containing protein 1): bdc1delta (deletion, cell growth assay) PMID:37787768
- mot2: mot2delta (deletion, cell growth assay) PMID:37787768
- atp11: atp11delta (deletion, cell growth assay) PMID:37787768
- mam301: mam301delta (deletion, cell growth assay) PMID:37787768
- rnc1: rnc1delta (deletion, cell growth assay) PMID:37787768
- ppr10: ppr10delta (deletion, cell growth assay) PMID:37787768
- nhm1: nhm1delta (deletion, cell growth assay) PMID:37787768
- mug178 (mitochondrial 37S ribosomal protein bS1m): mug178delta (deletion, cell growth assay) PMID:37787768
- aha1: aha1delta (deletion, cell growth assay) PMID:37787768
- ale1: ale1delta (deletion, cell growth assay) PMID:37787768
- sds21: sds21delta (deletion, cell growth assay) PMID:37787768
- pmr1: pmr1delta (deletion, cell growth assay) PMID:37787768
- gdt1: gdt1delta (deletion, cell growth assay) PMID:37787768
- pyp1: pyp1delta (deletion, cell growth assay) PMID:37787768
- mde1: mde1delta (deletion, cell growth assay) PMID:37787768
- pth1: pth1delta (deletion, cell growth assay) PMID:37787768
- srm1: srm1delta (deletion, cell growth assay) PMID:37787768
- SPOM_SPCC24B10.03: SPCC24B10.03delta (deletion, cell growth assay) PMID:37787768
- clr5: clr5delta (deletion, cell growth assay) PMID:37787768
- gsf1: gsf1delta (deletion, cell growth assay) PMID:37787768
- car2 (ornithine transaminase Car2): car2delta (deletion, cell growth assay) PMID:37787768
- cam2: cam2delta (deletion, cell growth assay) PMID:37787768
- nas2: nas2delta (deletion, cell growth assay) PMID:37787768
- ptr2: ptr2delta (deletion, cell growth assay) PMID:37787768
- mfm3: mfm3delta (deletion, cell growth assay) PMID:37787768
- pol4: pol4delta (deletion, cell growth assay) PMID:37787768
- tam13: tam13delta (deletion, cell growth assay) PMID:37787768
- SPOM_SPAC26A3.11: SPAC26A3.11delta (deletion, cell growth assay) PMID:37787768
- rfp1: rfp1delta (deletion, cell growth assay) PMID:37787768
- tal1: tal1delta (deletion, cell growth assay) PMID:37787768
- gpd2: gpd2delta (deletion, cell viability assay) PMID:34984977
- cum1: cum1delta (deletion, cell growth assay) PMID:37787768
- tif51: tif51delta (deletion, cell growth assay) PMID:37787768
- mug147 (protein mug147): mug147delta (deletion, cell growth assay) PMID:37787768
- npr2: npr2delta (deletion, cell growth assay) PMID:37787768
- emi5: sdh5delta (deletion, cell growth assay) PMID:37787768
- SPOM_SPAC24H6.08: SPAC24H6.08delta (deletion, cell growth assay) PMID:37787768
- fah2: fah2delta (deletion, cell growth assay) PMID:37787768
- SPOM_SPAC17A5.19: SPAC17A5.19delta (deletion, cell growth assay) PMID:37787768
- vps25: vps25delta (deletion, cell growth assay) PMID:29856841
- pxl1: pxl1delta (deletion, cell growth assay) PMID:37787768
- sdo1: sdo1delta (deletion, cell growth assay) PMID:37787768
- SPOM_SPAC2H10.01: SPAC2H10.01delta (deletion, cell growth assay) PMID:37787768
- hmt1: hmt1delta (deletion, cell growth assay) PMID:37787768
- SPOM_SPBP8B7.32: SPBP8B7.32delta (deletion, cell growth assay) PMID:37787768
- SPOM_SPCC126.11C (rrm type RNA-binding protein): SPCC126.11cdelta (deletion, cell growth assay) PMID:37787768
- pcs2: pcs2delta (deletion, cell growth assay) PMID:37787768
- fnp1 (folliculin complex subunit fnp1): fnp1delta (deletion, cell growth assay) PMID:37787768
- mep33: mep33delta (deletion, cell growth assay) PMID:37787768
- uba2: uba2delta (deletion, cell growth assay) PMID:37787768
- bdf1: bdf1delta (deletion, cell growth assay) PMID:37787768
- cul3: cul3delta (deletion, cell growth assay) PMID:37787768
- SPOM_SPAC23C4.09C: SPAC23C4.09cdelta (deletion, cell growth assay) PMID:37787768
- nab2: nab2delta (deletion, cell growth assay) PMID:37787768
- gir2: gir2delta (deletion, cell growth assay) PMID:37787768
- atg16: atg16delta (deletion, cell growth assay) PMID:37787768
- ccq1: ccq1delta (deletion, cell growth assay) PMID:37787768
- SPOM_SPAC13G6.13: SPAC13G6.13delta (deletion, cell growth assay) PMID:37787768
- SPOM_SPAC144.01: SPAC144.01delta (deletion, cell growth assay) PMID:37787768
- sal3: sal3delta (deletion, cell growth assay) PMID:37787768
- mug106: mug106delta (deletion, cell growth assay) PMID:37787768
- pet801: pet801delta (deletion, cell growth assay) PMID:37787768
- SPOM_SPBC106.03 (steroid dehydrogenase): SPBC106.03delta (deletion, cell growth assay) PMID:37787768
- urg3: urg3delta (deletion, cell growth assay) PMID:37787768
- cmr2: cmr2delta (deletion, cell growth assay) PMID:37787768
- new14: new14delta (deletion, cell growth assay) PMID:37787768
- SPOM_SPCC191.10: SPCC191.10delta (deletion, cell growth assay) PMID:37787768
- pub2: pub2delta (deletion, cell growth assay) PMID:37787768
- clr2: clr2delta (deletion, cell growth assay) PMID:37787768
- SPOM_SPAC2G11.09: SPAC2G11.09delta (deletion, cell growth assay) PMID:37787768
- alg12: alg12delta (deletion, cell growth assay) PMID:37787768
- mas5: mas5delta (deletion, cell growth assay) PMID:37787768
- bgs4: bgs4delta (deletion, cell growth assay) PMID:37787768
- oga1 (protein stm1): oga1delta (deletion, cell growth assay) PMID:34984977; oga1delta (deletion, cell growth assay) PMID:37787768
- ste20: ste20delta (deletion, cell growth assay) PMID:37787768
- gbs1 (glucosidase II beta subunit Gbs1): gbs1delta (deletion, cell growth assay) PMID:37787768
- bro1: bro1delta (deletion, cell growth assay) PMID:37787768
- rdl2 (thiosulfate sulfurtransferase Rdl2): rdl2delta (deletion, cell growth assay) PMID:37787768
- ure4: ure4delta (deletion, cell growth assay) PMID:37787768
- srs2: srs2delta (deletion, cell growth assay) PMID:37787768
- nhp6: nhp6delta (deletion, cell growth assay) PMID:37787768
- mug70: mug70delta (deletion, cell growth assay) PMID:37787768
- myh1: myh1delta (deletion, cell growth assay) PMID:37787768
- mex67 (nucleoporin Mex67): mex67delta (deletion, cell growth assay) PMID:37787768
- cbp7: cbp7delta (deletion, cell growth assay) PMID:37787768
- reb1 (RNA polymerase I transcription termination factor/ RNA polymerase II transcription factor Reb1): reb1delta (deletion, cell growth assay) PMID:37787768
- mpf1: mpf1delta (deletion, cell growth assay) PMID:37787768
- pek1: pek1delta (deletion, cell growth assay) PMID:37787768
- rbk1: rbk1delta (deletion, cell growth assay) PMID:37787768
- pht1: pht1delta (deletion, cell viability assay) PMID:34984977
- SPOM_SPCC162.03: SPCC162.03delta (deletion, cell growth assay) PMID:37787768
- atf1: atf1delta (deletion, cell growth assay) PMID:37787768
- rec25 (meiotic recombination protein Rec25): rec25delta (deletion, cell growth assay) PMID:37787768
- jnm1: jnm1delta (deletion, cell growth assay) PMID:37787768
- SPOM_SPBC1778.03C (NADH pyrophosphatase): SPBC1778.03cdelta (deletion, cell growth assay) PMID:37787768
- nup61: nup61delta (deletion, cell growth assay) PMID:37787768
- SPOM_SPBPB7E8.02: SPBPB7E8.02delta (deletion, cell growth assay) PMID:37787768
- rps401: rps401delta (deletion, cell growth assay) PMID:37787768
- SPOM_SPAPJ695.02: SPAPJ695.02delta (deletion, cell growth assay) PMID:37787768
- sgp1: sgp1delta (deletion, cell growth assay) PMID:37787768
- sim3: sim3delta (deletion, cell growth assay) PMID:37787768
- rpl4101: rpl4101delta (deletion, cell growth assay) PMID:37787768
- SPOM_SPCC297.05: SPCC297.05delta (deletion, cell growth assay) PMID:37787768
- rmn1: rmn1delta (deletion, cell growth assay) PMID:37787768
- hit1: hit1delta (deletion, cell growth assay) PMID:37787768
- SPOM_SPAC683.02C (zf-CCHC type zinc finger protein): SPAC683.02cdelta (deletion, cell growth assay) PMID:37787768
- SPOM_SPAC1B3.02C: SPAC1B3.02cdelta (deletion, cell growth assay) PMID:37787768
- mfc1: mfc1delta (deletion, cell growth assay) PMID:37787768
- cit1: cit1delta (deletion, cell growth assay) PMID:37787768
- sus1: sus1delta (deletion, cell growth assay) PMID:37787768
- maf1: maf1delta (deletion, cell growth assay) PMID:37787768
- iss10: iss10delta (deletion, cell growth assay) PMID:37787768
- muk1: muk1delta (deletion, cell growth assay) PMID:37787768
- cbs2: cbs2delta (deletion, cell growth assay) PMID:37787768
- cmc2 (cytochrome c oxidase biogenesis protein cmc2): cmc1delta (deletion, cell growth assay) PMID:37787768
- pmc1: pmc1delta (deletion, cell growth assay) PMID:37787768
- SPOM_SPCC553.12C: SPCC553.12cdelta (deletion, cell growth assay) PMID:37787768
- SPOM_SPBC17A3.08: SPBC17A3.08delta (deletion, cell growth assay) PMID:37787768
- srp40: srp40delta (deletion, cell growth assay) PMID:37787768
- mug161: mug161delta (deletion, cell growth assay) PMID:37787768
- mbf1: mbf1delta (deletion, cell growth assay) PMID:37787768
- SPOM_SPAC1F12.10C: SPAC1F12.10cdelta (deletion, cell growth assay) PMID:37787768
- erg31: erg31delta (deletion, cell growth assay) PMID:37787768
- mic60: mic60delta (deletion, cell growth assay) PMID:37787768
- zhf1: zhf1delta (deletion, cell growth assay) PMID:37787768
- cor1: cor1delta (deletion, cell growth assay) PMID:37787768
- meu10: meu10delta (deletion, cell growth assay) PMID:37787768
- red1: red1delta (deletion, cell growth assay) PMID:37787768
- exo5: exo5delta (deletion, cell growth assay) PMID:37787768
- fbp1: fbp1delta (deletion, cell growth assay) PMID:37787768
- mcp1: mcp1delta (deletion, cell growth assay) PMID:37787768
- abp2: abp2delta (deletion, cell growth assay) PMID:37787768
- tea2: tea2delta (deletion, cell growth assay) PMID:37787768
- adn3: adn3delta (deletion, cell growth assay) PMID:37787768
- SPOM_SPAC30C2.08: SPAC30C2.08delta (deletion, cell growth assay) PMID:37787768
- SPOM_SPAC1071.09C: djc9delta (deletion, cell growth assay) PMID:37787768
- exo70: exo70delta (deletion, cell growth assay) PMID:37787768
- mgr2: mgr2delta (deletion, cell growth assay) PMID:37787768
- SPOM_SPAC3G6.05: mpv17delta (deletion, cell growth assay) PMID:37787768
- SPOM_SPCC63.13: SPCC63.13delta (deletion, cell growth assay) PMID:37787768
- bun107: bun107delta (deletion, cell growth assay) PMID:37787768
- psp3: psp3delta (deletion, cell growth assay) PMID:37787768
- mug5: mug5delta (deletion, cell growth assay) PMID:37787768
- rga3: rga3delta (deletion, cell growth assay) PMID:37787768
- rad51: rad51delta (deletion, cell growth assay) PMID:37787768
- rpl2301: rpl2301delta (deletion, cell growth assay) PMID:37787768
- rps1502 (40S ribosomal protein uS19): rps1502delta (deletion, cell viability assay) PMID:34984977
- mug146: mug146delta (deletion, cell growth assay) PMID:37787768
- saw1: saw1delta (deletion, cell growth assay) PMID:37787768
- izh3: izh3delta (deletion, cell growth assay) PMID:37787768
- yip3: yip3delta (deletion, cell growth assay) PMID:37787768
- SPOM_SPBC32H8.01C: vfa1delta (deletion, cell growth assay) PMID:37787768
- mug37: mug37delta (deletion, cell growth assay) PMID:37787768
- ltc2: ltc2delta (deletion, cell growth assay) PMID:37787768
- lsd90: lsd90delta (deletion, cell growth assay) PMID:37787768
- tup11 (transcriptional corepressor Tup11): tup11delta (deletion, cell growth assay) PMID:37787768
- rpl1201: rpl1201delta (deletion, cell growth assay) PMID:37787768
- sdh2 (succinate dehydrogenase iron-sulfur subunit protein): sdh2delta (deletion, cell growth assay) PMID:37787768
- SPOM_SPAC688.12C: SPAC688.12cdelta (deletion, cell growth assay) PMID:37787768
- spe2: spe2delta (deletion, cell growth assay) PMID:37787768
- dot2 (ESCRT-II subunit protein Dot2): dot2delta (deletion, cell growth assay) PMID:29856841
- aru1: aru1delta (deletion, cell growth assay) PMID:37787768
- ski3: ski3delta (deletion, cell growth assay) PMID:37787768
- ppk14: ppk14delta (deletion, cell growth assay) PMID:37787768
- ppk6: ppk6delta (deletion, cell growth assay) PMID:37787768
- epr1: epr1delta (deletion, cell growth assay) PMID:37787768
- hst4: hst4delta (deletion, cell growth assay) PMID:37787768
- SPOM_SPCC16A11.03C: SPCC16A11.03cdelta (deletion, cell growth assay) PMID:37787768
- dsc3: dsc3delta (deletion, cell growth assay) PMID:37787768
- rps101 (40S ribosomal protein eS1): rps101delta (deletion, cell growth assay) PMID:37787768
- pcf3: pcf3delta (deletion, cell growth assay) PMID:37787768
- nst1: nst1delta (deletion, cell growth assay) PMID:37787768
- ofd2: ofd2delta (deletion, cell growth assay) PMID:37787768
- SPOM_SPAC212.02 (uncharacterized protein): SPAC212.02delta (deletion, cell growth assay) PMID:37787768
- mnh1: mnh1delta (deletion, cell growth assay) PMID:37787768
- pan6: pan6delta (deletion, cell growth assay) PMID:37787768
- cdd1: cdd1delta (deletion, cell growth assay) PMID:37787768
- apt1: apt1delta (deletion, cell growth assay) PMID:37787768
- SPOM_SPAC13C5.04: SPAC13C5.04delta (deletion, cell growth assay) PMID:37787768
- pud1: pud1delta (deletion, cell growth assay) PMID:37787768
- SPOM_SPAC17A2.10C: SPAC17A2.10cdelta (deletion, cell growth assay) PMID:37787768
- gef3: gef3delta (deletion, cell growth assay) PMID:37787768
- SPOM_SPAC4F10.17: SPAC4F10.17delta (deletion, cell growth assay) PMID:37787768
- rps3002: rps3002delta (deletion, cell growth assay) PMID:37787768
- nod1 (protein Nod1): nod1delta (deletion, cell growth assay) PMID:37787768
- lys3: lys3delta (deletion, cell growth assay) PMID:37787768
- mug151 (transcriptional regulator HCNGP-like protein): mug151delta (deletion, cell growth assay) PMID:37787768
- clg1: clg1delta (deletion, cell viability assay) PMID:34984977; clg1delta (deletion, cell growth assay) PMID:37787768
- isn1: isn1delta (deletion, cell growth assay) PMID:37787768
- gyp51: gyp51delta (deletion, cell growth assay) PMID:37787768
- rep1: rep1delta (deletion, cell growth assay) PMID:37787768
- SPOM_SPAC8E11.04C: pah1delta (deletion, cell growth assay) PMID:37787768
- bud6: bud6delta (deletion, cell growth assay) PMID:37787768
- pre6: pre6delta (deletion, cell growth assay) PMID:37787768
- SPOM_SPAC9.07C: SPAC9.07cdelta (deletion, cell growth assay) PMID:37787768
- vms1: vms1delta (deletion, cell growth assay) PMID:37787768
- ptl2: ptl2delta (deletion, cell growth assay) PMID:37787768
- SPOM_SPAC1B3.01C: SPAC1B3.01cdelta (deletion, cell growth assay) PMID:37787768
- SPOM_SPBC409.08: SPBC409.08delta (deletion, cell growth assay) PMID:37787768
- rpl4302: rpl4302delta (deletion, cell growth assay) PMID:37787768
- pdt1: pdt1delta (deletion, cell growth assay) PMID:37787768
- ltv1: ltv1delta (deletion, cell growth assay) PMID:37787768
- mug143: mug143delta (deletion, cell growth assay) PMID:37787768
- SPOM_SPCC417.09C: sdr1delta (deletion, cell growth assay) PMID:37787768
- yox1 (MBF complex corepressor Yox1): yox1delta (deletion, cell growth assay) PMID:37787768
- coq9: coq9delta (deletion, cell growth assay) PMID:37787768
- SPOM_SPCC622.15C (uncharacterized protein): SPCC622.15cdelta (deletion, cell growth assay) PMID:37787768
- bun62: bun62delta (deletion, cell growth assay) PMID:37787768
- cdr1: cdr1delta (deletion, cell growth assay) PMID:37787768
- mpa1: mpa1delta (deletion, cell growth assay) PMID:37787768
- rpl1603: rpl1603delta (deletion, cell growth assay) PMID:37787768
- spt2: spt2delta (deletion, cell growth assay) PMID:37787768
- jmj1: jmj1delta (deletion, cell growth assay) PMID:37787768
- not11: not11delta (deletion, cell growth assay) PMID:37787768
- mug162: mug162delta (deletion, cell growth assay) PMID:37787768
- osh3: osh3delta (deletion, cell growth assay) PMID:37787768
- bag101 (BAG family molecular chaperone regulator Bag101): bag101delta (deletion, cell growth assay) PMID:37787768
- erm1: erm1delta (deletion, cell growth assay) PMID:37787768
- hdd1: hdd1delta (deletion, cell growth assay) PMID:37787768
- sec2302: sec2302delta (deletion, cell growth assay) PMID:37787768
- gpt1: gpt1delta (deletion, cell growth assay) PMID:37787768
- dca7: dca7delta (deletion, cell growth assay) PMID:37787768
- acp1: acp1delta (deletion, cell growth assay) PMID:37787768
- der1: der1delta (deletion, cell growth assay) PMID:37787768
- puf1: puf1delta (deletion, cell growth assay) PMID:37787768
- rpl102: rpl102delta (deletion, cell growth assay) PMID:37787768
- dph6: dph6delta (deletion, cell growth assay) PMID:37787768
- mam1: mam1delta (deletion, cell growth assay) PMID:37787768
- puf4: puf4delta (deletion, cell growth assay) PMID:37787768
- SPOM_SPBC18E5.08: SPBC18E5.08delta (deletion, cell growth assay) PMID:37787768
- SPOM_SPAC9.06C: mta3delta (deletion, cell growth assay) PMID:37787768
- rpl901: rpl901delta (deletion, cell growth assay) PMID:37787768
- moe1: moe1delta (deletion, cell growth assay) PMID:37787768
- emc3: emc3delta (deletion, cell growth assay) PMID:37787768
- gdh2 (NAD-dependent glutamate dehydrogenase Gdh2): gdh2delta (deletion, cell growth assay) PMID:37787768
- mok14: mok14delta (deletion, cell growth assay) PMID:37787768
- nas6: nas6delta (deletion, cell growth assay) PMID:37787768
- dsk2: dsk2delta (deletion, cell growth assay) PMID:37787768
- swr1: swr1delta (deletion, cell growth assay) PMID:37787768
- SPOM_SPCC4F11.03C: SPCC4F11.03cdelta (deletion, cell growth assay) PMID:37787768
- sir2: sir2delta (deletion, cell growth assay) PMID:37787768
- ght5: ght5delta (deletion, cell growth assay) PMID:37787768
- SPOM_SPBC8E4.05C: SPBC8E4.05cdelta (deletion, cell growth assay) PMID:37787768
- rps1902: rps1902delta (deletion, cell growth assay) PMID:37787768
- tlc4: tlc4delta (deletion, cell growth assay) PMID:37787768
- hip1: hip1delta (deletion, cell growth assay) PMID:37787768
- cyp4: cyp4delta (deletion, cell growth assay) PMID:37787768
- coa5: coa5delta (deletion, cell growth assay) PMID:37787768
- SPOM_SPBC16C6.01C: SPBC16C6.01cdelta (deletion, cell growth assay) PMID:37787768
- SPOM_SPCC569.04: SPCC569.04delta (deletion, cell growth assay) PMID:37787768
- cir2: cir2delta (deletion, cell growth assay) PMID:37787768
- SPOM_SPCC1259.16: SPCC1259.16delta (deletion, cell growth assay) PMID:37787768
- ahk1: ahk1delta (deletion, cell growth assay) PMID:37787768
- snx12: snx12delta (deletion, cell growth assay) PMID:37787768
- mxr1: mxr1delta (deletion, cell growth assay) PMID:37787768
- rds1: rds1delta (deletion, cell growth assay) PMID:37787768
- atg101: atg101delta (deletion, cell growth assay) PMID:37787768
- SPOM_SPBC3E7.11C: SPBC3E7.11cdelta (deletion, cell growth assay) PMID:37787768
- arp5 (Ino80 complex actin-like protein Arp5): arp5delta (deletion, cell growth assay) PMID:37787768
- cay1: cay1delta (deletion, cell growth assay) PMID:37787768
- pwi1: pwi1delta (deletion, cell growth assay) PMID:37787768
- ank1: ank1delta (deletion, cell growth assay) PMID:37787768
- rpl702: rpl702delta (deletion, cell growth assay) PMID:37787768
- cox16: cox16delta (deletion, cell growth assay) PMID:37787768
- wss1: wss1delta (deletion, cell growth assay) PMID:37787768

Phenotype: resistance to lithium
An increased chemical resistance phenotype observed in the vegetative growth phase of the life cycle in which cells grow in the presence of a higher concentration of lithium ions than normal.
Identifier: FYPO:0001583
Synonyms: resistance to lithium during vegetative growth; resistance to lithium ion; resistance to lithium ions; resistant to lithium
Parent terms: is a increased resistance to chemical during vegetative growth
